# nuclear mRNA surveillance of spliceosomal pre-mRNA splicing

Organism: Gallus gallus
Source: Gene Ontology annotations
Aspect: biological process
Evidence codes: IBA biological aspect of ancestor

The set of processes involved in identifying and degrading incorrectly spliced pre-mRNAs within the nucleus.

Genes annotated directly (1):
- MAGOH (mago homolog, exon junction complex core component): involved in, IBA

Identifier: GO:0071030
Synonyms: nuclear mRNA quality control of incorrectly spliced pre-mRNA; nuclear RNA catabolic process of incorrectly spliced pre-mRNA
Parent terms: is a nuclear mRNA surveillance
